Organism: Homo sapiens
Source: ChEA3, ARCHS4 co-expression library
Content: the 300 genes whose expression follows the factor's most closely across public RNA-seq samples

Co-expressed genes (300):
COL17A1, SERPINB5, KRT5, LAMC2, LAMB3, CDH3, LAMA3, GJB3, FGFBP1, KRT17, CLCA2, ITGA6, GJB5, KRT6A, DSG3, TNS4, ANXA8, KRT14, ITGB4, GJB2, TP63, IRF6, IL20RB, TRIM29, PNLIPRP3,
KRT6B, SFN, ANXA8L1, PKP1, PTHLH, PERP, GPR87, NECTIN1, SEMA3F, FAT2, DSC3, ITGA3, MICALL1, AHNAK2, PKP3, ADGRF4, DSP, SERINC2, MYO1B, HAS3, CNOT12, JUP, DUSP7, LIMA1, ITGB6,
ALS2CL, AJUBA, IFFO2, SOX15, FERMT1, S100A2, FZD6, SDC1, PLCH2, EFNB1, DAZL, COL7A1, DSC2, KCTD11, PLEK2, FLNB, ARTN, SHC1, AREG, S100A16, ITGA2, TINAGL1, KRT16, CPA4, RHOD,
TENM2, KLF5, SACK1H, KRT75, DSG2, TGM1, PTGFRN, ABCA12, CD109, S100A14, MYOF, SPATA22, FBLIM1, KRT16P6, CERS3, SACK1B, AMOTL1, CLTB, PTPRK, KRT6C, ACTN1, ARSI, TUBB6, ADAM15, ITGB1,
LRRC8A, FRMD6, GJB4, SEPTIN10, KLK5, JAG2, KRT7, GRHL3, CAV1, TSPYL6, GIPC1, SH2D5, SH3PXD2A, SNAI2, SMC1B, EPHA2, ITPR3, DCBLD1, PTPN14, TMEM63B, RAB11FIP5, CALML3, IVL, LYPD3, NDST1,
HR, FN1, CAPN2, MATR3, MDFI, NIBAN2, VN1R87P, SPO11, OSMR, LGALS7, PPP1R13L, NCKAP1, EXT2, KANK4, SLC7A5, BCAR3, CBLC, CDH13, ARHGEF34P, TGFA, CAPN1, RAD51AP2, SACK1G, IGSF3, SEMA4B,
CAVIN1, SEMA3C, RARG, TBC1D2, HEPHL1, SNX33, PPL, MPZL2, TENT5B, ESRP1, CWH43, CELSR1, GNG12, MAJIN, NFE2L1, EHD2, SERPINB13, MYH9, PHF8, BICD2, CAV2, NRG1, HERC5, MMP10, CSTA,
BMAL2, PTK7, CHST3, RAET1G, SDC4, GPC1, BMP1, CAST, HDLBP, COL4A5, ZNF185, HES2, ARHGEF5, NDRG1, MMP14, DMRTC2, CCNB3, ZCWPW1, ZDHHC5, MST1R, CAMSAP2, ADAM9, GALNT3, EXT1, PLXNA1,
CDCP1, KIRREL1, PTPRF, TMBIM1, LAMC1, SLC9A1, PDPN, MICAL2, ITGAV, ALDH1A3, VEGFC, FSCN1, TPM4, MINK1, ANXA2, CRYBG1, TRIP12, IRX4, HACD2, RYK, SMTN, PHLDA3, CARD10, SOWAHC, AMIGO2,
PHLDB2, DAB2IP, SLC25A31, PPP4R1, EPS8L2, SPRR1B, EPHB4, GPX5, PROSER2, MMP28, SPG7, PLCB3, MYO1C, MARVELD1, IFNWP19, ITPKC, RNF215, CLIC4, AMOTL2, PLEC, EPGN, APP, LRRC59, COL16A1, SLK,
LAMB1, LUZP1, ST6GALNAC2, INCA1, LGALS7B, ELMO3, KIF1C, CKAP4, TFCP2L1, NHSL3, UBE3C, NT5E, CEP170B, LAD1, SLC7A1, MPZL1, KIF13A, TAX1BP3, CRYBG2, SH3RF2, RIPK4, KIAA1671, CCDC73, IRS1, SLC38A2,
TNFRSF21, CTNNA1, RBBP8, FSTL3, TJP2, FLII, HORMAD2, ANLN, RNPEP, PVR, CRIM1, CLSTN1, COL4A6, FXYD3, KRT15, SLC12A4, LDLR, ZNF541, PLOD2, RAB38, SLC20A2, PXN, MYO1E, SYCE1, TGFBI

Transcription factor: BNC1 (basonuclin zinc finger protein 1)
